Gene list: Folfox protocol
Species: Homo sapiens
Database: Harmonizome dataset CTD Gene-Chemical Interactions
Link: http://ctdbase.org/detail.go?type=chem&acc=C410216
Set type: chemical
Association: gene-chemical associations by manual literature curation
Measurement: association by literature curation

Genes (8):
- EGFR (epidermal growth factor receptor)
- IGF1R (insulin like growth factor 1 receptor)
- PTGS2 (prostaglandin-endoperoxide synthase 2)
- ERBB3 (erb-b2 receptor tyrosine kinase 3)
- AKT1 (AKT serine/threonine kinase 1)
- ERBB2 (erb-b2 receptor tyrosine kinase 2)
- ERCC2 (ERCC excision repair 2, TFIIH core complex helicase subunit)
- TYMS (thymidylate synthetase)
